Organism: Homo sapiens
Source: Harmonizome dataset GO Biological Process Annotations 2015
Set type: biological process

Genes (198):
USP26, SUMO1, PTEN, SENP1, USP13, BTRC, UBE2C, USP2, MDM2, KCNE2, DLGAP5, NUB1, TAF9, PRKN, PINK1, BUB1B, MAD2L2, PLK3, GNA12, AXIN1, PLK1, CSNK1D, USP4, BBS7, TRIB3,
USP18, UBE2D1, PKD1, USP17L17, ATM, USP3, USP17L2, USP6, USP15, USP29, CDC16, UBE2E1, USP17L22, HSPBP1, GIPC1, USP17L19, NSMCE2, PSEN1, ANAPC11, FBXO5, USP40, ANAPC10, USP16, USP36, USP30,
SOCS4, USP45, WAC, MAD2L1, N4BP1, BAG5, ARAF, PSMG2, DDRGK1, OPHN1, USP33, OSBPL7, USP51, USP14, CDC23, TRIB2, SUMO2, ZNF207, DTHD1, GCLC, UCHL5, USP10, USP8, NKD2, DAB2IP,
KLHL22, ZFAND2A, ANAPC7, USP19, PRICKLE1, RAD23A, ANAPC4, USP49, PRKACA, USP42, ATRAID, USP20, TTK, USP38, FBXO22, USP47, RAD23B, MAD1L1, TEX14, FBXW7, USP17L5, USP48, STIL, TPR, USP43,
USP11, USP17L10, PSME3, GLMN, ANAPC2, UBB, GSK3B, TAF1, XBP1, APC, USP34, LRRK2, CDC26, CDC27, USP17L18, USP1, SMC5, GPX1, USP44, SMAD7, USP17L12, USP25, RHBDF1, TLK2, CENPF,
PSMF1, USP24, VCP, SOCS5, BUB1, PIAS1, USP17L11, KEAP1, RCHY1, USP22, AURKA, USP7, HERPUD1, USP32, USP17L20, CSNK2A2, USP9X, HFE, HSP90AB1, COP1, TRIB1, ESPL1, TMF1, CUL3, CSNK2A1,
RACK1, USP9Y, UBE2V2, PARK7, BAG6, WNT10B, UBXN1, AKT1, CLU, USP35, CCAR2, BUB3, SVIP, DNAAF4, PRKCG, DAB2, USP5, USP21, CENPE, UBE2K, USP31, PLK2, RNF180, RB1, NEK6,
IL33, CDC6, FHIT, USP17L13, SHH, USP28, USP37, COMMD1, PSMD10, CEBPA, SIRT2, UFL1, USP17L21, NELL1, GABARAPL2, DVL1, STUB1, PSMD14, PBK, UBQLN4, ANAPC5, CDC20, ANAPC1

Set: regulation of proteasomal protein catabolic process
Any process that modulates the rate, frequency, or extent of the chemical reactions and pathways resulting in the breakdown of a protein or peptide by hydrolysis of its peptide bonds that is mediated by the proteasome. (Gene Ontology, GO_0061136)
Link: http://amigo.geneontology.org/amigo/term/GO:0061136
